Organism: Homo sapiens
Source: miEAA, miRPathDB GO Biological process mature

microRNAs (8):
- hsa-miR-29c-3p
- hsa-miR-1-3p
- hsa-miR-29a-3p
- hsa-miR-107
- hsa-miR-29b-3p
- hsa-miR-206
- hsa-miR-203a-3p
- hsa-miR-185-5p

microRNA set: neuropilin signaling pathway
